Organism: Mus musculus
Source: Alliance of Genome Resources curated wild-type expression
Aspect: anatomical structure

Genes expressed here (4):
- Fzd6 (frizzled class receptor 6): (TS25, knock-in reporter) PMID:21665003; (TS23, knock-in reporter) PMID:21665003; 1 more
- Notch1 (notch 1): (TS25, immunohistochemistry) PMID:36006534
- Prr5l (proline rich 5 like): (TS23, RNA in situ) PMID:21267068
- Hoxa13 (homeobox A13): (TS23, RNA in situ) PMID:21267068

Further genes annotated to more specific terms (2):
Pde8b, Col1a1

Structure: foot dermis
Identifier: EMAPA:18505
Parent terms: part of foot skin; part of hindlimb dermis
Child terms with annotated genes: hindlimb digit dermis (2)
